ZNF678 (zinc finger protein 678)
Homo sapiens, ChEA3 tissue library, muscle

Content: genes co-expressed with the factor in samples of this tissue

Co-expressed genes (300):
ALG10B ZNF254 TMEM170A USP37 ZNF624 DCP2 ZNF107 ZNF714 NUP155 MRE11 ZGRF1 CTDSPL2 ZNF24 DENND6A MPHOSPH9 ZNF85 PHIP LCORL SRSF12 NPAT MRPL42 CHML ZNF43 VPS54 S100PBP
CEP78 KNTC1 ATAD5 RBM26 SCLT1 ZNF430 CEP97 LMBR1 FAM135A XPO1 ZNF620 GNG4 G2E3 CEP44 ZNF100 ZNF529 NUCKS1 BCLAF1 RAB11FIP4 IREB2 TASOR HACE1 ZNF708 ZNF644 ZNF124
ZBTB10 MCM9 CENPC YOD1 ZZZ3 CEP295 TYW5 ZNF141 DCAF16 GPALPP1 CEP135 ZBTB37 ARID2 MCM8 NUP133 CNOT2 MMS22L ZC3H14 GSTCD FIRRM MSH6 PDS5B TMED8 ZNF675 SUV39H2
QTRT2 NUP43 SPICE1 ZFP14 DDX6 SMAD5 MSH5 INTS2 ZMYM2 NUP107 PBRM1 ZNF292 ZNF614 PTBP2 U2SURP DNAH14 TRIM33 ZNF431 QSER1 PCDHB11 SCAI ANGEL2 SPMIP5 ZNF626 XIAP
CRLF3 INTS7 CCSAP CNOT1 ETNK1 ARHGAP5 POLA1 ZFYVE16 TMEM161B SUDS3 ZNF681 ZNF320 PHF6 ZNF321P TMPRSS12 ZNF737 N4BP2 CCDC62 FANCM OCLN RANBP17 SKA1 DIS3 SHPRH ZNF486
FAM184A ZNF93 MIB1 GTF2IP7 MTREX MATR3 PAPOLG ALMS1 MGA ZNF595 KBTBD6 ZNF8 CCP110 MCOLN3 TMEM106B ZNF195 ZNF99 SIKE1 ZNF483 ZC3H12B ZNF28 AGO3 ZNF660 ZRANB3 BMPR1A
ZNF382 SGO1 DZIP3 EIF4E BRIP1 LRRC58 SMAD2 HAUS3 FLVCR1 POU2F1 CTCFL ZNF850 E2F5 CPSF6 SCAF11 ZNF391 ICE2 HACD3 MTX3 DDX18 SLITRK5 ANKRD34B ATAD2B NEK4 IRAK1BP1
HSP90AB7P GAPVD1 LRBA POC1B IAPP PXYLP1 RBBP4 NIPBL KRABD5 SF3B1 ZNF736 LCOR TRDMT1 CFAP20DC C11orf65 CEP57L1 ZNF557 BCORP1 BRCA1 DICER1 PUS7L SLF1 BAZ2B STXBP4 MED17
TOPBP1 AP3B2 TTF2 POU5F1B LIN54 CD28 CPLANE1 MTAP ZDBF2 SSBP2 ZFP30 GMPS ZNF264 ZNF426 RSBN1L HAUS6 ZNF611 ZNF548 ARHGEF39 RNF222 DGKE SANBR ZNF549 ZNF826P CIMIP5
ZDHHC21 TPR ALG6 GINS1 ZNF260 BEND4 DNA2 ZNF638 PRKDC PARP11 BRWD1 KIAA1958 ARHGAP28 ADGRV1 FAM161A RIPPLY3 PAXIP1 TRAPPC2 PPP6R3 TET2 MAP3K15 NOX5 ARHGAP19 MBTD1 ZBTB33
AFG2A IRGM ZNF283 PDE12 NUP205 PRDM5 POTEH LINS1 ZNF121 CFAP221 MTF2 ASZ1 ZNF829 PANK3 FBXO22 ALG9 LTN1 PDCD6IPP2 GLRA3 ZNF813 TMEM68 FANCD2 ACTG1P9 CTC-539A10.7 RNF138
ZNF225 HELLS UBXN7 CORO2A ESCO2 DMBT1L1 ZNF208 NCBP3 NBEAL1 TMPRSS11B LRIG2 ITGB3BP PLEKHA1 USP34 NVL WDR33 RBM12B LPGAT1 ZNF791 NPHP3 ATM LCN15 CAND1 SRBD1 AQP6
